Organism: Homo sapiens
Source: Harmonizome dataset DisGeNET Gene-Disease Associations
Set type: disease
Association: gene-disease associations curated from genetic association studies
Measurement: genetic association by data aggregation from genome-wide association and other genetic association studies

Genes (17):
ACVRL1, AKT1, ENG, FGFR1, FGFR2, GDF2, GNAQ, IDH1, IDH2, KRAS, PIK3CA, PTEN, PTH1R, SLC26A2, SMAD4, TEK, VHL

Gene set: Visceral Angiomatosis
Link: https://www.disgenet.org/browser/0/1/0/C4021977
